Compounds and their targets, Probes & Drugs
Organism: Homo sapiens
Each line gives the genes, then the name.

TGR (biochemical pActivity 6.05) -> PD233056
TGR (biochemical pActivity 6.1) -> PD061596
TGR (biochemical pActivity 6.1) -> PD231210
TGR (biochemical pActivity 6.1) -> PD232304
TGR (biochemical pActivity 6.1) -> PD232845
TGR (biochemical pActivity 6.1); KMT2A (biochemical pActivity 4.6); MEN1 (biochemical pActivity 4.6) -> PD228732
TGR (biochemical pActivity 6.1); TP53 (biochemical pActivity 5.45) -> PD229221
TGR (biochemical pActivity 6.15) -> PD148543
TGR (biochemical pActivity 6.15) -> PD230758
TGR (biochemical pActivity 6.2) -> PD231156
TGR (biochemical pActivity 6.25) -> PD227845
TGR (biochemical pActivity 6.35); KDM4E (biochemical pActivity 4.95); MAPT (biochemical pActivity 5.15) -> CL-42016
TGR (biochemical pActivity 6.4) -> PD229786
TGR (biochemical pActivity 6.4); AMPC (biochemical pActivity 4.4) -> PD229020
TGR (biochemical pActivity 6.45); TP53 (biochemical pActivity 7.75) -> PD232756
TGR (biochemical pActivity 6.5) -> PD231267
TGR (biochemical pActivity 6.5) -> PD231379
TGR (biochemical pActivity 6.5); FTL (biochemical pActivity 6.05); LMNA (biochemical pActivity 4.45) -> PD230190
TGR (biochemical pActivity 6.5); KDM4E (biochemical pActivity 4.4); HSD17B10 (biochemical pActivity 4.4) -> WAY-322683
TGR (biochemical pActivity 6.55) -> PD230292
TGR (biochemical pActivity 6.55); AMPC (biochemical pActivity 5.3) -> PD230547
TGR (biochemical pActivity 6.55); AMPC (biochemical pActivity 6.2) -> PD232753
TGR (biochemical pActivity 6.65); RORC (biochemical pActivity 4.45) -> PD229824
TGR (biochemical pActivity 6.7) -> PD228572
TGR (biochemical pActivity 6.85) -> PD226334
TGR (biochemical pActivity 6.85) -> PD233048
TGR (biochemical pActivity 6.96); GSR (biochemical pActivity 4.45) -> PD181396
TGR (biochemical pActivity 7.0) -> PD227087
TGR (biochemical pActivity 7.0) -> PD230946
TGR (biochemical pActivity 7.0) -> PD233218
TGR (biochemical pActivity 7.0); AMPC (biochemical pActivity 4.3); RORC (biochemical pActivity 5.55) -> CHEMBL1548238
TGR (biochemical pActivity 7.0); LMNA (biochemical pActivity 4.8) -> PD230661
TGR (biochemical pActivity 7.0); LMNA (biochemical pActivity 8.4) -> PD230322
TGR (biochemical pActivity 7.05); LMNA (biochemical pActivity 7.15) -> PD225949
TGT (biochemical pActivity 4.08) -> PD008329
TGT (biochemical pActivity 5.08) -> Isoluminol
TGT (biochemical pActivity 5.39) -> PD005692
TGT (biochemical pActivity 5.82) -> PD004790
TGT (biochemical pActivity 6.22) -> Pterin
TGT (biochemical pActivity 6.6) -> PD164137
